Set: detection of chemical stimulus involved in sensory perception of taste (GO:0050912)
Species: Drosophila melanogaster
Database: FlyEnrichr library GO Biological Process 2018
Set type: genes annotated to a Gene Ontology biological process

Genes (19):
- norpA (no receptor potential A)
- Gr64a (Gustatory receptor 64a)
- Gr59f (Gustatory receptor 59f)
- Gr63a (Gustatory receptor 63a)
- TrpA1 (Transient receptor potential cation channel A1)
- Gr5a (Gustatory receptor 5a)
- Gr58b (Gustatory receptor 58b)
- Gr8a (Gustatory receptor 8a)
- Gr66a (Gustatory receptor 66a)
- Gr59e (Gustatory receptor 59e)
- Gr9a (Gustatory receptor 9a)
- Gr89a (Gustatory receptor 89a)
- Gr64d (Gustatory receptor 64d)
- Gr22d (Gustatory receptor 22d)
- Gr68a (Gustatory receptor 68a)
- Gr64f (Gustatory receptor 64f)
- Gr22b (Gustatory receptor 22b)
- Ac78C (Adenylyl cyclase 78C)
- Gr2a (Gustatory receptor 2a)
